# GMEB2 (glucocorticoid modulatory element binding protein 2) (part 2 of 2)

Organism: Homo sapiens
Source: TFLink, small- and large-scale evidence

Targets, continued:
GEMIN6, FGFR1, ALDOC, FIRRM, INTS12, NDUFS3, BCAS3, DNAJC5, HEATR5B, ZNF106, RNF220, MTRF1, COA5, KIF18A, RPF1, DBF4B, PLXDC1, MVK, PICALM, FAM151B, IFRD2, ZNF75D, TSPAN2, PLEKHH3, SNRPB2,
ERP44, BRAP, WDR25, ZNF749, HS2ST1, NME1, DPP3, CHMP4A, SH3BGRL3, BIRC5, PTGFRN, SAMM50, SHF, SKA3, DNAJC16, MTHFR, SMPD2, EIPR1, ZNF540, CYP51A1, EHF, PRRT1, ZNF579, CORO7, TIMM10B,
CHCHD7, ZNF783, MIX23, CCAR1, NDEL1, AASDH, CTSO, NKIRAS1, GDF9, RNF123, KLC4, DNAJC2, CCDC77, CDT1, TOP3A, STAT1, LCOR, PRR11, SNX24, TUBA1C, STKLD1, CLIC4, TOM1L2, STRIP1, DYNC1I2,
NEMP1, NKIRAS2, GRM2, COX5B, ZC3H13, PGRMC2, MLX, MST1, PHKG2, JPT1, MYBL2, ANKRD28, CGN, TOMM6, SH2B1, RTTN, DNTTIP1, RPS27A, LONP1, PHF1, AJUBA, ONECUT2, UMPS, ATR, RUSF1,
TTLL12, DNAJC25, VCL, MRPL24, DCLRE1B, TAF2, GLRA1, DAZAP2, HECW1, ARMH1, ASNSD1, TRMT9B, STMP1, STX18, FBXL18, RBM4B, C5orf63, PHIP, STX4, TTC13, KCTD11, E2F2, ALG6, ARHGAP26, VRTN,
PRIMPOL, ENOX2, LDHA, SYMPK, NME2, ZNF784, PTPDC1, ANAPC16, TUBB, ACYP1, NDUFV2, CDKL5, BNIP2, NDFIP2, CSNK2B, SLC39A6, CSNK1D, RAVER1, ETFBKMT, BMS1, DUS2, STOML2, ATG4A, NUS1, ARRDC3,
NUBP1, COQ5, PTDSS1, CYBC1, RIMKLB, PAAT, CCS, DLAT, PROS1, TFG, KNOP1, PPP1R35, GLIS2, LATS2, GMEB1, KDM4B, PSKH1, LRRIQ3, RGS5, EMSY, TTLL5, SRRM3, MRM3, ARMH3, HIF1A,
RPRD1A, TMEM267, UQCC6, SH3D19, STT3A, PTTG1IP, TMEM150A, GRK6, REV1, RBPJ, PPFIA1, FAM220A, MAP1A, CSTPP1, YIPF3, SEC62, USP1, TMEM42, ZNF487, CUEDC2, SRRM2, MAPRE1, ORMDL2, FRAT1, MECP2,
HARBI1, PRSS16, CARNMT1, ZNF620, CHERP, HEBP2, CCT2, PER1, SLC26A2, YWHAB, ZC3HAV1L, SFT2D3, FAN1, UQCC4, COMT, CHP1, FBXL5, NAB2, TNIP1, LPCAT2, ZXDC, RAB11FIP2, TTLL1, ANKRD50, TSPAN4,
MTRES1, DET1, WDR76, SARNP, PRKACA, CFL2, IGF2BP3, SLC27A5, C2orf81, SLC25A29, WASHC4, ARL8B, ZNF611, VMP1, HIPK3, TMEM245, REXO1, PNKP, TAOK1, SIRT5, CCDC148, MED6, MPV17L2, NUDT7, MCRIP2,
NCAPD3, EIF3M, ZNF142, PFKM, ZSCAN21, WDR45B, DOLPP1, SUGT1, STARD3NL, ZC2HC1C, C17orf58, PSMD10, SEC22C, WDR6, NUSAP1, KCTD7, DGAT1, CARHSP1, WASHC5, ZNF821, CREBBP, YTHDC1, CFAP298-TCP10L, ZNF263, METTL21A,
DNAJB11, NKX6-1, DGKA, WSB1, SAR1A, PIGS, ZDHHC9, TBC1D9B, GUSB, NFKB2, STON2, FTCDNL1, DHX30, SMIM29, F2R, LTA4H, MRPL33, ATP5MK, HK2, LNP1, CREBZF, CHMP3, POLR3E, MAGIX, RPL14,
PRMT2IP, PCMT1, AQP11, MTMR12, CDK5RAP3, GTF3A, ZNF266, ESRRA, ZBTB17, SIX5, FBXW2, DNAH14, RALY, LIMA1, RCL1, MZT1, MED8, BCL7C, NAGA, EML2, RRP12, NPW, SARS2, MRFAP1L1, ANO10,
DHDDS, RACGAP1, SYN1, PRTG, RPL8, BAG5, ANAPC13, TBC1D17, MFSD8, TESK2, ZNF484, BCAT2, PSMD1, NUMB, KCTD13, KPTN, SRSF7, SMKR1, SDHC, TAF5L, HSPA8, AP1M2, USP2, MAZ, GOLGA5,
RMDN2, TRAF3IP2, SPATA33, LSR, MRPS25, H2BC15, SHROOM3, CHEK2, LAS1L, FSD1L, FAM133B, SPSB2, THRB, FOXO6, EEF2, ING4, PUM1, GINS3, ID1, GTSE1, NFRKB, ENTPD4, MAPKAPK5, SLC1A5, ZMIZ2,
MAP4K3, REEP6, DCAF5, TNRC6B, H2BC4, RPUSD1, MAPK1IP1L, SENP1, TPR, H2BC21, TMCC1, H6PD, TRMT10A, TBPL1, ZNF621, ROR1, PABPC4, SRPRB, DDX27, NUP214, PHB1, CIMIP6, SLC35A4, AKAP10, FRYL,
COQ8A, DCAF11, AGA, SUMF2, DPM3, RPS6, PDCD6, MTIF2, HACD3, YEATS4, ZMYND12, TMEM177, RPL34, RRBP1, UBXN2B, RAB11FIP3, DIP2A, RPP30, UBE2Q1, FMC1, TSPAN9, SMARCB1, TBC1D31, STARD7, HDAC4,
RAB5C, RPL26, CREBL2, JSRP1, RAD1, GRPEL1, RPN1, SCRIB, GABARAP, PUS3, CLDN12, TPRKB, PPP1R12C, PIBF1, RPS9, RBM12, TOR1AIP1, HNRNPH3, SLC25A30, TOMM7, STT3B, SNRNP27, ARFIP1, ZNF384, PBRM1,
SEC61G, FAF2, TARBP2, CNNM3, MAN2A2, TTC28, NUP50, USP9X, ZNF627, GIN1, IQGAP1, WBP2, CAAP1, H2AC6, WDR33, GNL2, AOAH, TAF1B, COASY, TMC7, TOMM40L, AP3D1, CAPN10, COMMD2, SLC39A13,
ARFRP1, VASP, KIAA1191, SRRT, ANKRD54, MORN5, STAT3, ZNF23, PSMC3IP, CCDC28A, SRSF5, TAF6, MGME1, SLC33A2, SLC49A4, MAX, RAB5B, GLG1, LGR5, GMPPB, NDUFAF4, ACADSB, USP21, SBNO1, ATP6V0A1,
RTKN2, CEP104, MPI, AFF1, SMC1A, RPLP2, XPO4, ACD, FBXL17, IFT52, GEN1, FABP1, DNAJB6, H3C1, STX16, PEX13, RBM7, TBCEL, ZNF335, GPX4, FAM185A, GIPC2, RSU1, CPSF7, TDRD7,
MRPL55, FASTKD5, C18orf21, EDRF1, RPS14, MIIP, ENO1, MRFAP1, TEX22, BBS1, MGAT4B, GATAD2B, MSTO1, SLC3A2, RASAL2, ATXN2L, BHLHE40, COX5A, PRKCI, ZNF417, UEVLD, IFT140, NAPG, BAZ2A, SZRD1,
MDH2, WDR82, SVOP, CTIF, MIXL1, MIA3, CANT1, CYCS, PEX26, RPL17-C18orf32, GAD1, COQ4, KCTD21, FGFR4, CNOT6L, MTMR4, RHBDD1, TRAPPC14, LUZP1, NSUN5, KATNBL1, PAH, ROMO1, ZBTB4, UBA1,
CHD8, ATF3, ZBTB25, PYM1, HUS1, DCXR, BRF2, SLC17A5, HINT1, YME1L1, POLDIP2, CALR, SLC44A2, ZNF286A, ACSS2, LENG8, TOM1L1, DOP1A, RAD9B, CENPT, REV3L, SFR1, C19orf48P, ACLY, RIPK1,
CDKN3, PSME4, WDR53, RAB2A, POLG2, PSMG4, PHF14, UNC93B1, KIAA0586, LTO1, ASB13, TBC1D8, C3orf80, ERAL1, DSN1, ANO7, RNASEK, FRS2, CCDC9, ARL14EP, FZD3, UBE3C, IFT172, PTPN11, HSD17B6,
ANKHD1-EIF4EBP3, MTMR9, LYPD5, TM2D1, SLC35A3, RNF167, SLC38A2, ACO2, POR, ATP10D, PRPF40A, GANAB, ADARB1, CITED2, MORC3, PLA2G15, OGFOD3, SACM1L, VARS2, TPI1, PIGW, GALM, RPE, RNF4, PODXL2,
TRPC4AP, NDUFAF1, PRMT2, MYLIP, PRR14, TJAP1, GTF2I, TCP1, LARS2, MMS22L, COX6C, METTL22, IFT20, ACAA1, TP53BP1, AANAT, SS18, ATP5MJ, SELENOI, HAUS8, MEPCE, CEP44, RXYLT1, FAM193A, RAD23A,
TES, WAPL, CENPA, PLEKHA8, BICRA, APOO, TUBB3, METTL3, TRABD, EIF3A, POLR2A, DNAJC24, SLC16A3, SOX14, SCRT1, RPA1, TSR1, SELENOW, PGBD4, POLR3F, PIK3R3, MST1R, PSMB7, NPRL2, CYB561A3,
PJVK, ISCU, COX6A1, ZNF317, MED22, MTA2, TMEM126A, BRMS1, METTL25B, OSBPL2, ATF2, NDUFB9, CRNKL1, HES1, MPLKIP, PTPA, PDXDC1, ZNF518A, SYNGR4, AK3, MAP1LC3B, RNF19A, NRL, ABCD4, NCEH1,
SPTBN1, RPIA, HERC1, C1orf159, SCRN2, INO80, C1GALT1C1, TIMM17B, EIF2AK1, LRRC27, TMED2, SCLY, SDR39U1, SPAG5, TRAPPC6A, RFNG, FZR1, SUV39H1, FAM187A, GLCCI1, CENPO, C6orf89, KBTBD2, ARHGAP44, FAAH,
SLC22A4, TCEA1, HDAC5, IQCC, TMEM45A, DNAAF9, CDK5R2, TSPYL1, SCAF4, RPL23, RNF26, CTDSP1, SNORC, SF3A3, VPS26C, SUPT7L, ITGB3BP, YBX1, RMC1, SLC40A1, MTNAP1, EME1, TRAPPC2, DEPP1, RFX3,
GET1, ARRB2, RALGAPA2, VHL, KATNAL2, PRPF40B, KLF13, TBC1D25, ERI3, RNF115, PRPF8, CHTOP, SRI, UBB, IL17RB, MDFIC, TAF9, CYB5R5, TBP, ZCCHC10, MED11, TAOK3, DLC1, GLYCTK, SKIC3,
CENPL, PPM1G, RPA2, USPL1, COQ7, HDLBP, KHDC4, NOP9, IL18R1, FAM193B, SPMIP6, MAEA, IZUMO4, KCTD16, TUBGCP6, MKKS, MDH1B, IKZF4, FRMD5, ACOX3, PRMT3, ZNF280B, ITPR1, PGS1, H2AJ,
UBXN6, CEP63, BCS1L, OAT, CCDC83, TGS1, PANX1, TBC1D22B, ZBTB7A, APOA2, SMNDC1, NFE2L1, MRPL21, CBLB, MRE11, RPS19, C7orf25, DNAJC10, NXN, ZKSCAN8, KATNB1, ZFP2, SPTBN4, FOXA1, MCFD2,
UBR2, PPARD, PKD1, ZNF587, CFAP418, IMMP1L, TMEM50A, C5orf24, CEP85, NOP16, MALT1, CISD1, RAB1A, DHX16, EDC4, RUVBL2, TRIQK, CLEC16A, FAM20C, MAGI1, NADK, IPO9, AP3B1, SPACA9, UNC45A,
ZNF546, SLC25A26, UBE2M, PRPF31, ALG9, NUCB1, FDFT1, PEMT, PHB2, HMMR, PRKAB2, WDR19, PIGU, POLR1H, TUT1, TRIP12, CRTAP, SUV39H2, OTUD3, ADCK1, ZSWIM7, BTRC, ABCB6, NUDCD1, NOL9,
AMMECR1, SIN3A, ODAD4, EIF3G, BIRC6, RAB29, FBXO25, HS3ST1, BRPF1, TSPAN17, EPOR, BSCL2, SAE1, HNRNPR, ANXA4, TRIM35, TNKS2, PI4KA, TSLIG3A, USP24, FKBP14, LRCH4, CHST10, C8orf58, ATP8B3,
MCM7, TIMM50, ZNF639, HOOK2, HIBADH, MAML1, ATP5MF-PTCD1, CHCHD1, HIRIP3, SGK3, HEY2, TK2, MANBAL, EEF1A1, ZFYVE26, ERI1, SRD5A3, STXBP2, FARSA, YES1, ZNF398, GGH, ANKS1A, RCAN1, ARHGAP32,
BNIP3L, BCKDHA, PARG, PPP2R5D, SDC1, MCCC2, ZNF544, EEF1E1, TTC31, NAPEPLD, TMEM161B, CCDC9B, DDX18, SEC16A, CENPB, ZBTB24, PURA, RNFT1, RARS1, BZW1, MKLN1, METTL15, ATRIP, LEKR1, TPGS1,
UCKL1, PHF7, IQCB1, H2AC20, EIF1AX, TOB2, ZNF565, MRPL42, CHLSN, BCAS2, PRDM10, NAPRT, PLD3, CDKL3, PURB, ZNF444, TPCN2, ZNF280C, EXOC2, CDC25A, DMGDH, RPS15A, ISG15, RRAS, ZSCAN25,
UBE2V1, SECISBP2, AMDHD1, LACC1, ZNF786, SRSF4, OIP5, CALM2, NEURL2, RSRP1, CABIN1, VCF2, RNF34, ANKMY2, ATP6AP2, MEA1, TMEM9B, UIMC1, OTUD6B, ERCC1, ZNF354B, DLG4, CFAP96, VKORC1, SOS2,
TMEM208, CNPY2, SLC30A7, MAN2C1, RAD54L, IMPACT, METTL18, KLHL27, CEP78, SLIRP, SKP1, TENT4A, HACL2, EIF3D, MGMT, SMAD1, TBL2, STXBP4, CFAP68, HMGXB3, HEXIM1, TCTA, SURF6, ZNF787, DAZAP1,
TMEM60, SGPP1, ZFP91, SPRYD4, SLC25A37, PLEKHG4, LYSET, RBBP8, C8orf44, HPS3, ZNF443, LYPLA1, HSPBP1, VEGFA, MRPL11, POLR1D, LRR1, RPL18A, SPRING, DUT, URB2, RAF1, RBL2, TBC1D13, FZD5,
BLTP1, GBA1, UBAC1, MRPS7, VMA12, CCDC171, R3HCC1L, STEEP1, MLH3, OSTM1, API5, RNF121, FN3K, ZNF24, MTCL2, SLC25A32, NHLRC3, TMEM18, KPNA2, ZNF554, LPCAT1, H4C1, KLF11, C2orf15, ZFP62,
DCP1A, USP8, MCM10, SEPTIN9, SEC24A, SLIRP-OT1, ABHD6, SEMA3B, SERINC5, INTS10, MDC1, BTBD10, ATP13A4, ANKRD31, ZNF12, ATL2, CACTIN, LHPP, ARG2, GPSM3, KNL1, SLC25A36, ANKRD39, NBEAL2, TUBGCP2,
GPAM, C14orf119, ZDHHC3, NIPA2, TMEM131, SLC39A9, TP53, ZNF438, PPM1D, HNF4G, NLRP14, DNPEP, MED20, EMC6, MACO1, CDKN2A, ZNF16, RRP7A, PNO1, ATP6AP1, TRIP11, TCEA2, ANKRD11, EIF3J, HSPG2,
MXD3, ELOA, DPP8, YARS1, ZGRF1, ZNF276, STK4, C1orf174, BRD2, ZNF449, RASSF7, TAF11, ZBTB45, SHQ1, SUB1, NRDC, EIF1B, BRF1, PABPN1, TARS3, GHITM, PYCR2, MBD3, GPR180, ANKRD12,
SERGEF, LMBR1L, PCBP4, LARP7, RO60, TIGD4, BBOF1, TATDN2, AXDND1, KDM3A, TIMM10, C12orf76, TFCP2, CENPW, BMP1, GSTCD, KGD4, PHF19, ZKSCAN2, PHPT1, GPATCH4, STK38L, CHD2, PLEKHM1, RPL36AL,
IL20RA, ADIPOR2, RELL2, HAUS4, KDM1A, NSL1, BBIP1, THOC6, SIRAL2, PELI3, RRN3, BAK1, PES1, HIGD2B, POLR3G, TMX3, ZFP1, RNF20, PAPOLA, PEX1, PFAS, FAM8A1, NSRP1, CSRNP2, AGAP3,
NSUN4, ARHGEF37, ZBTB12, TMEM248, TRIM39, MTOR, THTPA, FOSB, FLYWCH1, KCTD9, LIPT1, EIF2B5, WDR11, DDX54, SMARCAD1, ZRANB3, CLNS1A, IDS, RNMT, IPPK, MRTFA, CACYBP, IPO7, DHX38, RWDD1,
SMPD4, MRPL20, KRIT1, POLR1C, ZSWIM3, PYGO2, OSCAR, JARID2, REL, EIF2S2, USP35, CDC50A, BOD1L1, PGAP3, KRR1, UBR7, APH1A, CRELD2, ATG4C, SUPV3L1, E2F6, C5orf15, FASTKD1, RTRAF, E4F1,
RABGAP1L, ALG5, COMMD6, ACSF2, MATCAP1, SLC31A1, CDCA2, PAQR3, ATN1, CCT6B, PATL1, GLO1, PSMD12, ILRUN, TCF19, HMG20B, TSSK6, CCDC125, ZNF337, ARHGAP11B, MRPL36, PTDSS2, EMC3, ADGRG6, BORA,
OLA1, ZNF772, RTBDN, ACAD9, NDUFA8, SENP2, INHBE, ELAVL1, GSS, CEP162, NUTM1, ZNF182, CTSA, CRIPAK, BUD13, PLEKHM3, UBR5, FLT3LG, AP4B1, REPIN1, BCL2L2, CD274, INTS2, PKNOX1, TAF3,
CZIB, XPOT, FNDC3A, XTBD1, RPL3, MIS18BP1, EGR4, PRDX5, FBXL13, FBXL20, KLHDC4, CDKN1C, KICS2, RNASEH2A, WDR81, EFCAB7, TECPR1, SLC35B3, THUMPD1, ESRP2, UBQLN1, SLC25A42, RPS20, EPG5, ITGB1BP1,
KHSRP, RNF111, RBKS, SIGMAR1, DHX15, LZTR1, BRCA1, HMGB1, AK6, FBXO7, ATXN7L3, INSR, NBEAL1, BOLA1, MGST3, MARCHF2, FBXO38, DENND1A, PRKAB1, CDK9, HSD17B10, DCAKD, DPAGT1, CUL1, RAB3C,
CAPN7, NRAS, CKAP2, PDZD11, ZNF234, ATF6, METAP2, UAP1, CFAP210, POLR1F, RPL27A, ADPRS, ERRFI1, EEA1, HNRNPA1, NDUFB5, PTBP1, CCDC18, CHMP2A, HENMT1, ZC3H3, ERCC6L, ZNHIT3, TRAF7, ZW10,
RMND1, NUP205, CIAO3, CEP290, BLVRB, CDC27, SPAG16, ANKEF1, PSMA1, BTG1, TDP2, PRCP, SMURF1, EVI5L, ZNF511-PRAP1, SRA1, DCTD, TLN1, PHF23, APRT, PEX3, NAP1L4, RPS2, WBP1, TARDBP,
GGNBP2, SLC25A38, CYSRT1, RRP1, MDN1, NUDT18, ATP6V1H, SLBP, RCOR3, SMIM8, LRRFIP2, RBFA, RPL26L1, C1QBP, CEP350, TMEM97, PPHLN1, POLD2, CDC123, UNC13A, PHC3, GABPA, HINT3, SETD1A, LRWD1,
SLC25A16, RBM27, NAGLU, KCNK6, TMED5, ZDHHC17, NDUFAF5, SKA1, SMIM30, RPL35A, RHPN1, JOSD1, ERGIC2, IL6R, CUL9, DPH5, NDUFS5, DRC9, KANSL2, TTC5, MRPL39, C11orf71, MED1, SHPRH, ENTPD7,
N4BP1, POGK, MMP24OS, ACADVL, SON, THOC2, TEAD1, TMPO, COX19, RANBP3, LRMDA, DENND4B, KLHL35, PSMD2, SPAST, PTPN21, IRF9, HPF1, NUDT13, ITK, UQCC5, ATP6V0B, SH3YL1, TFRC, TM2D3,
SPDL1, VMA22, SYP, UBA52, POLE2, POLR2J3, DUSP7, PHKA2, ENGASE, TRIM36, PRKDC, SAP30L, COPS8, TRA2A, TM9SF1, KCTD18, PLGRKT, JRK, TGFBR3, CCDC71, SNRPC, SETDB2, TPT1, MLEC, TCF12,
BIRC2, ARHGAP1, TRA2B, GCLC, ENTREP3, ETS2, ATRAID, GLE1, GTPBP3, SFXN5, SS18L2, TNFRSF10B, CNIH3, SLC25A28, CLP1, UCK1, GABARAPL2, SLC35A5, ZBTB18, TAF1C, LRPPRC, TFIP11, MIF4GD, KLHL18, FYCO1,
TRMT112, LCORL, SNX13, CCDC112, SWSAP1, CERS5, SMG7, BAZ1B, USP48, ENKUR, CPSF2, KIAA0232, SMG1, SECTM1, MISFA, GTF2F1, TNPO1, POLRMT, RTEL1, CREB3L4, SYNRG, TRIM11, MEF2A, TRMT10B, ZCCHC17,
ULK3, AP2M1, BUD23, NLK, DYNC2I2, PGAM1, AK9, GNB1, ZNF430, ZNF200, DERPC, ZNF547, NOP14, EIF4G1, CLINT1, MAP3K13, HEXIM2, ZC3H12A, APPL1, KIF2A, TMEM185A, PAFAH1B2, SULT1A1, TRIM28, BET1,
PITPNA, PPP2R5E, HNRNPD, METTL6, WNK1, BORCS7-ASMT, RIOK2, NOL6, MAP2K2, SLCO4A1, SEC13, CLPX, EXOSC5, MICAL2, PDPR, PPP1R13B, ADGRE3, RNF214, PIGT, PFN4, PRSS27, RNF43, LRRC40, ATP9B, KBTBD3,
MEGF8, DDB1, TRAPPC4, CD164, ABCF3, VAC14, AIMP1, ZNF227, PCNX3, ARHGEF11, PSIP1, TOR2A, WDR90, PPM1M, RSAD1, ZNF274, MYO6, CTXN2, GALE, MRPL44, RYK, MIMS1, BLM, MFSD1, REXO2,
NUP188, ATP5IF1, TEX14, ZNF721, STRAP, POM121C, WBP11, PDK1, PAAF1, PORCN, ZFAND5, EMC7, EHD4, TBC1D20, TLNRD1, ARFGAP1, HERC5, ZCCHC18, TSLIG2, HMGN4, ACBD5, QPCTL, HSF2, SAXO1, CCT8,
CAND1, UNG, NADSYN1, VPS28, RPP38, SNRPD2, RALGAPA1, SNRPB, ADGRF3, CEP192, ATXN3, SIPA1L3, SREBF2, PHLDA1, MTERF3, USP7, FHIP1A, ITGAE, NFYA, IFT88, MAP3K4, ZMYM6, NARS2, GFOD2, DEPDC5,
DAPK3, AHCTF1, ACTR8, TMEM52, GNPNAT1, ZNF774, PDK2, RBBP5, RIBC1, SESN1, MED25, NAMPT, ZHX3, EMD, PASK, ANKRA2, TIPRL, DDX52, ESPL1, NRDE2, APOLD1, SLC15A4, CEP131, RIF1, SDHAF1,
SOS1, DISP3, EXOC5, CS, RABAC1, PDHB, DENND4A, MVD, ETF1, FAM131A, H2BC11, SMYD4, EIF2B3, ZNF599, NDUFA13, SETD5, FBF1, XRCC5, POLR1A, DLST, PLOD1, HK1, HAAO, RPL12, C19orf47,
FAAP20, PBX4, ANKRD37, ESPN, SDSL, HSP90AA1, SIRT1, TPRA1, PIAS1, SYVN1, MCAT, RNF181, PPT2, EIF4A3, CUL4A, DENND6A, SH3RF2, TBL1X, MARCOL, GLRX5, PSMD11, ACACA, SPOP, PIN1, APTX,
ARPP19, CLN5, SPRY1, HERPUD2, BRI3, ARL6IP1, CEP57L1, PARP1, RBM48, RBM25, TXN2, RPAP3, LMO7, FAM53A, MICU2, PYCR1, PCNA, HSPA9, RAD18, ARF4, COMMD10, BIVM, TMEM94, POFUT4, EIF3F,
LSM7, RNPS1, MALSU1, RNASEK-C17orf49, PPP1R3F, TNFAIP3, DCUN1D4, NOD1, PINX1, SLC45A4, PISD, RIOX1, DDX3X, RFC4, STX10, INKA2, KMT5C, ZBED11, FBXL19, EFHD1, CNOT9, KLRG1, WDR87, ANKIB1, KDELR2,
LYST, SLC61A1, PRDM11, CLDND1, ZNG1A, PTK2B, ZNF7, BATF2, LSM4, SOCS4, MGAT1, WRN, PITRM1, WDR38, SUDS3, SLC30A6, TIMM23, CRKL, ZNF596, ZNF329, AGPS, CCDC117, LDAH, MNT, HDGF,
MFAP1, CAPNS1, PTGES2, MTCH2, SLC2A4RG, TZMP1, ARL2BP, FBXO24, GATAD2A, NUDT1, TMEM167B, ITGA7, ZCRB1, HADHA, RABGEF1, CEP97, PPP1R12A, DDX56, NUP133, ALG14, ZAR1L, RPS27, FOSL2, MECOM, SORT1,
SCFD1, SNRNP70, ITSN2, DNAJC13, SIKE1, RFX1, CALR3, HNRNPA2B1, INTS1, MRPL17, C19orf25, PCYT1A, SAR1B, INO80C, DDX51, TSFM, COMMD3, CAPZA1, SMIM12, RDH14, XKR9, OGDH, FIZ1, CSTF2, PCSK1,
PUS7L, PLSCR1, SLC25A5, SAP18, AKT2, DDX5, ALKBH2, VPS36, CTCF, GUF1, ROBO1, USP40, ARGLU1, MIGA2, ZNF79, PSMD8, C2orf69, NR6A1, TSC2, SF1, CAMKMT, YY1, MRPL28, LBHD1, ZFP30,
TFAP2A, MAN1A1, SLC25A10, CCDC34, BORCS7, TRIM37, TIMMDC1, UBE2H, DPH3, ZNF215, ZSCAN16, BCL10, CCNK, ASAH1, EHHADH, HSPA4, EPHB4, ENY2, SLC35E1, PRDM2, FASTKD4, RNFT2, NDUFA12, PRNP, ABCC4,
HSDL1, WDR44, CHSY1, ABCF1, FLYWCH2, PIM1, LRIG2, MED24, ZUP1, CSDE1, MTRF1L, PCNT, UGP2, MIB2, RRP1B, NARF, FAM222B, IDH1, YTHDF1, LETMD1, RNF24, TENM3, CREB3, COPG1, ZNF92,
AMN1, CLUL1, ASXL2, INTS5, MED29, RNF39, MRM1, TASOR, UFM1, WFDC3, SEMA6A, KCNG3, ZNF331, SPCS3, METTL2A, COX4I1, MDH1, PTCD3, TSN, ZNF776, MTG2, TPST2, RGP1, PET117, SLC35A1,
DNAJC27, PPP1R7, DNAJC25-GNG10, SMC6, TYW1B, RASSF4, SYS1, TMBIM1, CCDC157, AGFG2, CFAP263, ACOXL, POLR3C, UBL5, NEDD4L, DNAAF5, UBR3, SARAF, COPS5, ACTR10, ZFYVE27, PPT1, SIX1, DLX2, ZNF367,
DCAF8, VAMP3, ZNF473, FPGT, POC1A, EIF2A, MRPS11, HIF1AN, SNX19, CACFD1, ENTPD5, CORO2A, CCDC174, POLA1, XXYLT1, CPNE1, TMEM179B, MVB12A, EEF1AKMT4-ECE2, CYB5D2, NIPSNAP2, MORN2, COQ10B, SURF1, ACY1,
NRF1, CCDC92, MTLN, BTBD1, SEC11C, NSUN6, TMEM87A, NCAPD2, GDI1, GXYLT1, CYREN, APEX2, HEMK1, ST3GAL2, KIF18B, CPEB3, THUMPD2, GABPB2, RBM14, ZNF333, INAFM1, MAD2L1, GLOD4, NUDT22, CLN6,
SRCAP, RUVBL1, ORC2, DKC1, GFPT1, DNAJC18, PNN, WTIP, SLC35B1, RNF40, POLB, SERPINE2, KIAA0825, MAMSTR, DVL2, RFK, PIPOX, USP31, AIP, COX18, WIPF2, ZNF397, NOP10, RBM8A, MELK,
DNAJC17, G3BP2, SERINC3, HAVCR2, APBA3, CARS1, NDUFS1, ABCE1, HNMT, CPEB4, ATP6V0D1, NIBAN2, MRPS18C, DSP, DENND6B, UBP1, GTF2E1, TK1, PRPF18, SPON2, RAB18, TVP23B, PSMA7, EGR1, NUP153,
RAD51C, OSGIN1, PPIC, CDCA7, UVRAG, BPTF, C18orf54, RPAP2, ARV1, FBXO48, ACP1, GNA13, KIF3C, ZC3H14, RNF126, PEX10, MSH2, FAM76B, NPLOC4, CHCHD2, POFUT3, CFAP119, KIAA1328, ZNF230, UPK3BL1,
NDUFS8, POLR2D, UBFD1, RTF1, MAP3K11, HS3ST3B1, LRRC14, SUPT3H, MRPL2, CHCHD4, ADAT1, FAM114A2, KCNK12, AFMID, NXPE3, MTHFD1L, KMT2B, MZT2A, TEFM, PCDH9, FEM1B, ABCC10, COX7C, ANKRD24, ANP32E,
PAK2, MTHFSD, RNF146, AP2B1, MAPDA, STK40, SMCO4, DAP3, TVP23C, SNX27, GNS, TPD52L2, XRCC4, CSNK1G2, UNC50, GEMIN2, TMEM38A, TRMT13, TRIM46, NUDT21, LAPTM4A, STAMBP, TOR1A, RABEP2, AP1S1,
FBXO43, ST13, INTS13, RPS4X, DPF2, LIMS1, GTPBP6, ESF1, GARIN5A, ZNF284, ISL2, TMEM43, COX16, HTR5A, EEF1D, UGGT1, DHRS4, KIF15, TXNRD1, DHX9, CFAP99, TFB2M, ZNF529, GART, CNOT6,
CCDC88A, TMEM144, ATP2B4, ZNF48, DYNLT3, GEMIN8, MAP3K3, MARCHF7, OTUB1, ZZEF1, PMPCB, ALDH3A2, TAX1BP3, UTP6, ORAI1, MCRIP1, NPEPPS, MBD6, NDUFB6, AGPAT1, DDX59, TAF8, RPP40, MRPL12, NT5DC1,
MRPS18A, RACK1, STK11IP, SLC12A9, ABLIM1, YWHAG, CCDC51, TTC4, RAD17, SLX9, WIZ, MIS18A, USP28, L3MBTL2, MYO9B, TNFAIP1, KLF2, CACNA1D, VPS16, SEH1L, RALGAPB, DLL1, YTHDF3, GCH1, ADSS1,
PICK1, IWS1, NHP2, LRRC8A, PJA2, EXOSC7, C3orf38, CNOT4, HYPK, GNL3, RNF185, CAMTA2, IL5, DALRD3, BIRC3, MYDGF, TAGLN2, SPATS2L, WRAP73, ZNF136, DFFB, RPS3, PDCD2L, ZNF410, FICD,
UTP18, ERC1, DROSHA, CDK8, SLC25A27, DIABLO, HGD, IFTAP, TOE1, MXD1, HMGXB4, MLF1, COG8, RPL37A, SPAG7, CDS2, FBXO21, TMEM33, FUCA2, CDK11A, SART3, RHCE, NHERF1, PEAK1, POGLUT2,
UBE2B, UBQLN4, HIPK1, RNH1, STIMATE, TMEM91, NEIL2, FIP1L1, HYAL3, RPL17, RNF149, CTU2, DCAF7, ETNK1, TENT5C, EIF3B, ZNF17, PDCL, SUFU, MLLT3, LMNA, SLMAP, DUSP12, ATP5ME, MSRB1,
ARHGEF1, SIK2, SLC39A14, DPH1, CCNH, DENR, RSBN1L, ATF5, SNX33, KLLN, SNX14, MGRN1, HS6ST1, NAPA, TRPV3, NAXD, SMARCC1, ZC3H15, RNF170, VIRMA, SINHCAF, ANKLE2, ZNF580, PSMD9, TTBK1,
SLC35E3, PNRC2, TMEM101, ARHGEF19, TTPAL, SLX4IP, TAF12, CXorf58, PRXL2B, NR2C1, COX8A, DYNC2LI1, PPCS, TSC22D4, SNF8, ETHE1, POGLUT1, CAB39L, ZFPL1, HNRNPK, SHB, RRM2, METTL26, ADK, TMEM116,
GTPBP8, C8orf33, PLD1, STRADB, PAF1, YJU2B, ZBTB48, WASHC3, KLF10, VPS8, DHX35, KAT7, RAB11B, ANAPC2, VARS1, CYB561D1, TPM3, ZNF664, OTULIN, MTFR2, KIAA1958, ASDURF, CRYZ, CAD, USP12,
HMGA1, RPL21, ZNF688, MCTS1, SLC35E2B, RANBP6, EFL1, GORAB, CHN2, EIF5, NFATC2IP, SLC7A6, EBF1, ZNF324B, PTHLH, TRAPPC2L, MCMDC2, NDRG1, TMEM128, FBXW5, GPHRB, CARD8, VPS37A, SLC1A1, RPL7A,
STARD6, PPIL3, TUBB2B, RPL11, YWHAE, RPL23A, MARCHF3, PSMD13, DNM1, THAP9, PRRC2A, ALKBH6, HP1BP3, PALM2AKAP2, RIPK2, ELMO2, GADD45B, RAB37, ZBTB26, MAPKBP1, GTF2A2, NME7, ZNF324, PRMT9, CCDC12,
PLEKHA1, RPS3A, BTF3L4, JTB, MITF, XRCC3, ACY3, GORASP2, LYSMD3, COPA, CAMLG, ELOVL5, CGRRF1, FTSJ3, SLC39A7, MAP3K8, PPM1B, SOAT1, STRADA, IFT56, CYLD, SLC38A7, THOC3, LYPLA2, SLC39A1,
MRPS28, CNIH4, GALNS, LEO1, GNPTG, TTC17, CAPG, TMCO1, PCIF1, FGA, RBFOX2, NABP1, MMUT, CALM1, ARL2, DDX47, HEMK2, ZNF292, VPS29, MBD5, ESYT1, CEP55, TNRC6A, AHI1, BRD1,
SAP130, TMEM232, DEDD2, POLR3D, ASB6, LIN37, BBS4, TM7SF3, MRPS21, CCM2, DNAJC8, GBA2, CPLX2, ANAPC1, HSPH1, CYTH3, CGGBP1, MRM2, NHEJ1, NSD2, PSMA5, SLC25A48, TMC4, FIGNL1, MEF2B,
RIN1, SWT1, PLCG1, TDP1, DHX34, LACTB2, BRD4, UBL3, NPTN, FGF9, TTC23, TINF2, TXNDC11, ATP2A2, ZNF77, MAIP1, SF3B2, GTF2H2C, NDUFAF3, COMMD8, ACSL6, RPS6KL1, IPO5, HAPSTR1, ZNF790,
ZNF524, LPCAT4, GATC, TMEM219, LCLAT1, ING1, DIMT1, HUWE1, NCAPG, ZNF567, TIGD6, GSK3A, SNX8, RPL5, GSE1, PLEKHJ1, TSLIG1, FMNL3, CCND3, BOD1, ZNF226, MET, TMUB2, GTF3C3, ZNF557,
KLHL20, HSF2BP, PAFAH1B3, ASMTL, TBC1D2, ACP6, PTGR2, VPS13D, RPL6, STXBP1, CKS2, CAMSAP2, PLEKHB2, NOC2L, SMPD1, ZNF527, RAB4A, ITM2B, GRN, HCFC1R1, IGF2BP1, CSNK1G3, ACBD3, RAD51B, ANAPC4,
CDC26, ZNF598, EIF2AK3, CHCHD3, MRPS18B, NSD3, BCL2L12, TMTC3, TMX1, MAD1L1, RNF141, IDE, SUPT16H, UQCRQ, SAV1, VIPAS39, PUM2, POMP, ABCC3, CA5B, CIT, RNF14, SELENOP, U2AF2, SMARCAL1,
JAG1, ZNF785, SOCS3, NDUFB1, RAB8B, CTR9, CRTC2, LMTK2, GOLGA7, MSH5, N4BP2L2, TMEM214, CSTF1, CBX7, ACTG1, SLC16A6, KEAP1, IPO8, SORBS3, PPP1R21, SRP54, ALG1, APBB2, METTL9, AFDN,
POTEF, EP400P1, TMEM263, SLC27A4, CYB561D2, FZD1, TMTC4, PDHA1, VPS51, NOCT, SPAG1, POLD3, HOXA5, TMEM69, PA2G4, BKGD, ZNF180, POP4, METTL8, U2AF1, STN1, ADSS2, PPP4R3A, SPATA4, PIGL,
HDAC1, TERF2, DNAJC28, UNK, GRM1, BCAP29, PSPC1, SDHB, RPS18, VAMP1, SLC24A1, PFN2, ZNF202, DDX49, HIBCH, SEC23B, VPS26A, CHD1L, UFC1, VRK3, MADCAM1, JUNB, TTLL11, LAMTOR2, DDX46,
MYBL1, EFNA3, DGUOK, COPS3, MRPL16, SYNCRIP, EXOSC8, RTN4, NCBP2AS2, TRAPPC2B, COPS7B, SIRT3, RBM18, RAB8A, CCDC163, HMGCL, SMARCC2, CASC3, PAXBP1, RAB2B, ZNF34, RMND5A, ORMDL1, NCAPH, USP19,
SLC50A1, PLCB2, TRAPPC10, NECTIN3, DYNC1H1, ILK, PRR14L, BPHL, ARID1B, CHDH, MEAK7, MTBP, MTF1, TTI1, RER1, EIF5A, RUNX2, ZNF589, ALG12, NUP35, PC, COXFA4, BABAM2, EDF1, PRRC2C,
OTUD5, NEK1, AARS2, ARFGAP3, LANCL2, BRD9, PCGF1, GBF1, GRB2, HARS1, APLF, RNF113A, NOSIP, HTRA2, SH3BP5L, TASOR2, DDX21, POLA2, PCSK7, SBDS, SIVA1, SF3A1, PUM3, CBX3, VGF,
ZNF605, UBE2R2, IL7, SOX7, RPL35, TMEM165, RBBP9, JMJD1C, KLF4, SPATS2, ZNF232, CENPP, KLHDC1, LGR6, SPHK2, MAPK8, GMCL1, SLU7, C9orf72, MORC2, CAMTA1, CPE, UVSSA, HBS1L, MAP3K12,
ATF1, ZNF593, ABHD18, SIRT4, HEXA, POLR2L, KIFAP3, ARL6, GOSR1, WDR18, MZT2B, RAB6A, IL6ST, PFDN4, LGALS3BP, CMC2, RAB21, CKLF, HNRNPA0, PPP6R2, ZNF773, ZNF865, WDR26, NFIL3, FASTKD2,
FDXACB1, ZDHHC5, RCE1, SAAL1, SPATA6L, MIS12, P4HA2, RPL38, ZNF165, ZCWPW1, NUDC, RETSAT, RMDN3, AMZ2, ADAR, BICD2, RPS21, PARP16, PGAM5, KDSR, ZNF141, TMEM143, RHOC, PPP6R3, H2BC17,
LMF1, TTF1, LINC03040, TCERG1, QTRT1, PRKRIP1, HPS5, COPB1, ACOT13, ABCD3, ECT2, CCDC24, PGD, MAPK14, CTU1, INTS9, PLAG1, TMEM59, PKM, HELB, MBTD1, ARHGEF9, ERLIN2, RHOT2, POMZP3,
RNF32, SC5D, SRRM1, CENPBD1P, JMY, TCF3, EEF1AKMT4, PLAA, NR2F6, NUP42, RNF187, ABHD2, KCNC3, HIGD1A, NOP58, TOMM34, BANP, HNRNPU, RFX2, DNAJB1, TRIP10, ABCA3, CNPPD1, COQ3, C8orf76,
GJA3, RB1, PIP4P1, NUBPL, METTL23, RMI1, POLR3B, ZFAND1, GARS1, TIGD2, MPRIP, ZNF134, PSCA, POLR2C, RPL22L1, ESCO2, KLHL32, DNAAF8, MRPL47, TMEM160, DDX42, TIPARP, CYP4V2, ACTMAP, KRAS,
BRIX1, ABCA7, GOLT1A, UBE2G1, RGL2, AATF, FLOT1, GDI2, ZFR, PRPF3, ANKZF1, CATSPERG, NUDCD2, LRIG3, PEX11G, LSM14A, GEMIN4, MPND, PTPN23, GNL3L, EIF3H, XRN1, CCDC86, SPIN1, TMEM138,
MEMO1, SHC4, KRT8, IDH3B, GLCE, PXK, CLN3, SUMF1, EOLA1, DCTN5, PCBP2, C19orf44, ZNF563, GAB1, POP1, KPNA5, TDG, WDR31, STMN1, NR1H2, DNAJA1, TRMU, PGAP2, SKA2, RAB10,
IFT27, MEGF9, CORO1C, RPLP1, CNOT8, KANSL1, HNRNPH2, PSMD5, SNAPC1, ICAM5, FOXA3, EXOC4, ZNF426, PRMT7, DDX25, MED23, GGT7, KIF22, RGMB, CPSF4, TRAPPC3, PTK7, PTRHD1, NMT1, VPS53,
ALG2, TAF1A, HACE1, UQCRH, UBN2, OGFOD1, SNU13, UBE4B, RNF7, NFS1, THADA, MAD2L2, DDX3Y, DNAJA3, WDR54, CCDC150, TULP3, PARN, TUSC2, GON7, PAQR4, TOX4, ARMCX5, RNASEH2C, COQ9,
NUDT15, TGIF2, TXNDC17, AKIRIN1, GANC, TICRR, SLC25A17, PCM1, CRADD, TPGS2, ATG7, UBL7, KBTBD8, TMEM186, TBCCD1, PCLO, RHOA, CEP95, MRPL51, TMEM80, NOP2, CYP20A1, BACE1, GPR63, H2AC11,
TXNRD2, RMP64, MTHFS, OSBPL8, ZNRD2, FERMT1, HES4, ANKRD26, CIRBP, SEC31A, BLCAP, FCHSD2, PBK, NFIA, DNA2, PPP1R15B, MEIS1, DPF1, NGDN, ZNF581, APIP, KLF6, TRIR, RBM39, AMACR,
ZFP36L2, THUMPD3, BTBD8, HMGB2, CABLES2, ZFAND2B, AP5Z1, MED30, AZI2, INTS7, EEIG1, NRSN2, MARCHF4, AHCY, MYPOP, GPR3, MAPK7, NADK2, ATM, DEAF1, STX2, MRPS12, SRRD, SNRPD1, ATP5F1B,
PDS5B, CDKAL1, SLC68A1, RBM5, ERBB2, PRKN, FN1, PCNX4, HCCS, NUP85, RIC8B, CDKL4, ARMC9, NCBP3, HIRA, TMEM41A, NOP53, MCMBP, AGK, DARS1, ZSWIM9, NDC80, TMEM258, ASL, SDCCAG8,
SERTAD3, LRP11, MCRS1, REPS1, PTPN4, PLEKHG6, PMS2, SETDB1, TMEM102, FIG4, ATP13A1, ECSIT, DUSP3, TIMM9, ATP6V1A, ZFYVE19, HMGN2, CUTA, ZNF570, TAMM41, IRF6, TLDC2, NFAT5, CENPS-CORT, TMEM135,
MYL12B, MOGS, CLK4, PYCR3, PARP2, SEL1L2, CDC42, ZNF503, H2AC4, FMO5, NEMP2, ELF2, DICER1, MTX2, SNRNP200, ATF7IP, RAB28, TRAPPC8, BPNT2, C12orf57, DTNA, TIMM29, SMC5, EMG1, PREP,
SPAG4, CCDC142, CARS2, SERPINI1, CAPRIN1, HAUS2, ZNF391, C16orf95, POP7, DESI2, NDUFS2, NTAN1, ZNF184, BNIP3, RFXANK, SRPRA, BAP18, PIKFYVE, FARS2, ELL2, AHSA1, ESCO1, AHSA2P, EFCAB11, POLI,
ZNF691, ZNF684, SMDT1, DCTN1, UCHL3, ELL, MRI1, YY1AP1, ZDHHC24, EFR3A, FIBP, ZC3H6, SLC10A3, TPMT, ATG16L1, ZNF740, LTBP3, LMO3, ERLIN1, CC2D1A, PMPCA, MARVELD1, VSIG8, NEURL4, UBALD2,
MAP4K5, CKS1B, IPO13, ZNF646, PHAX, TMEM175, RARS2, PPP1R10, KCNIP2, URGCP, ATG10, CDC20, FANCL, CCNL2, BORCS5, UXS1, TTC1, TMEM217, GCC2, TSC1, ATP5F1A, PELP1, HROB, ZNF25, MFN1,
CMTR1, TMEM237, CSPP1, BROX, IFT54, RFESD, ZNF408, ACTR3, TULP4, UBOX5, TMEM63B, SNAP29, RBAK-RBAKDN, TPRN, ARL1, TMEM129, SRGAP1, TM4SF1, NR2F2, CBFB, ZNF143, GID4, PPAN, PSEN1, CACNB4,
SSB, AKAP8L, NTHL1, MFAP3, SHISA5, ZZZ3, TATDN1, E2F4, SELENOK, ASB3, MAN1A2, RPL28, PQBP1, KXD1, SUCO, VPS4B, COPS6, CA5A, TPRG1L, SQSTM1, C18orf32, CNBD2, KIF20B, ADPRH, PTMA,
RECQL5, PNPLA6, TM9SF4, PIP4K2C, ARB2A, PGGT1B, BTBD3, PALB2, ABCB9, CHORDC1, NDUFV1, ELP4, E2F7, VPS39, LENG1, CCT7, DRAM1, NANS, NAGK, DLD, NECAP1, NKTR, ACOT8, GPN1, SGTA,
ARHGEF12, PSMA6, ASPSCR1, ZNF764, GINS1, HNRNPUL2, SLC25A12, CENPK, RGS9, USP13, RPLP0, SRFBP1, MRPL35, ZNF502, ECE2, MDFI, MAPK6, BSDC1, AURKA, DECR1, RHOF, PHAF1, EXOSC3, CLASP2, CNOT3,
DHX40, VSIG10, CIAPIN1, ZNF219, CD320, SETMAR, PSMB1, CRAMP1, CCDC7, ECH1, MAP2K1, RIOK1, NDUFA3, NF2, MKNK1, TBC1D5, UBALD1, BTNL9, POFUT1, ZNF3, PLD6, EML4, ZNF775, DAG1, HOXA13,
HELQ, MCOLN1, WDR62, SCAMP4, SLC60A2, RANBP1, SEC61B, PDPK1, SNRPA, USP39, USF3, NOC4L, CADPS2, CENPU, ZNF428, SETD3, TGDS, PPRC1, IGSF9, VIPR1, SEC14L1, DCUN1D2, NSMCE1, BCL7B, DDX39B,
M6PR, HSF4, PDHX, TXNL4A, ZNF260, ZNF304, SGPL1, RHOB, TBC1D15, ADAM15, MYORG, EEF1G, DDOST, SNRNP35, ANGEL2, DUSP6, XAB2, HSPA13, LMLN, INSIG1, AHCYL1, FNTB, SAXO5, SSBP3, FIBCD1,
CWC22, PPM1H, FNDC11, CCDC138, LLPH, AP2A2, MOCS2, PREPL, ATP5PD, NCOA5, DGCR6L, PDE8A, TRAPPC11, NDUFB2, WDR27, COG3, C21orf58, MED7, IPO11, DNAJB12, METTL2B, PACRG, ZNF138, SMAP2, C1orf52,
RHBDD2, COX20, OSGIN2, GPN3, TOP1, INO80B, NEMF, MIEF1, UBE2F, DMRTA2, CCDC28A-AS1, SPATA7, GCC1, BPNT1, TMOD3, MAF1, INSIG2, ZBTB35, RPF2, MRPS2, AZIN2, AP4S1, EZH1, COP1, HAUS6,
HSD11B2, DCAF15, PPP2CB, GOLGB1, MARCHF8, GRB7, ABHD10, KDM4D, C9orf43, PTPN1, NIT1, PTP4A2, CHTF8, NAE1, STIL, ARFGEF2, TMEM161A, PSMD4, ASPHD1, PIDD1, CDC5L, ENC1, DPP7, SNX11, DRG2
